# Entorhinal area, medial part, dorsal zone

Organism: Mus musculus
Source: Enrichr library Allen Brain Atlas
Set type: genes expressed above or below the brain average in a brain structure
Resource: http://www.brain-map.org/

Up-regulated or higher (301):
Eeig1, Il2rg, Slc26a2, Mcm7, Tle3, Cdc14a, Dcc, Pou2af3, Nrp1, Il1rapl2, Sinhcaf, Chsy3, Scnn1a, Ppp1r15b, Grp, Kif15, Slc16a12, Pask, Slc38a7, Pcf11, Dpep3, Pxmp2, Os9, Mdfic, Dcn,
Zfp64, Sstr1, Cntnap3, Fgf7, Ferd3l, Tgfb3, Ntsr1, Cobll1, Fdx1, Cdh20, Hand1, Samd7, Tmeff1, Tex13a, Edar, Adcy8, Pggt1b, Pla2g15, Adgra3, Snrnp27, Dppa2, Dct, Ube2l6, Hs6st3, Cldn1,
Clec12a, Cdrt4, Anxa7, Alox15, Kif23, Naa16, Hsd17b6, Ubiad1, Slc2a10, Sptlc1, Pth2r, Cyp8b1, Fbf1, Aldh1l2, Acot1, Wdsub1, KIAA1804, Tslp, Arhgef16, Htr1a, Cdh2, Megf8, Ptcra, Uncx, Slamf6,
Trpv6, Nfatc4, Saa1, Rnft2, Spry1, Rgs18, Ube2q1, Ush1c, Fgf2, Foxd3, Prlhr, Pcdhb12, Gata3, Gpr61, Prg2, Fbxl21, Hsd3b1, Stag1, Lama3, Tmem38a, Gpd2, Rph3al, Dsc3, Bmp3, Cpa6,
Wfdc1, Klf5, Rgs3, Mucl3, Trps1, Vmo1, Gosr1, Maco1, Ankk1, Exph5, Rspo2, Clec11a, Sprr1a, Hic1, Llgl2, Crnkl1, Rxfp1, Grm2, Mrps31, Metrnl, Slc10a7, Exosc2, Zp2, Sema3c, Myocd,
Pigw, Barx2, Slc52a2, Pole, B3gat2, Nr2f6, Cd2bp2, Cfap52, Sec22a, Ccdc148, Topors, Chrd, Parp14, Irx6, Wdr18, Larp1, Atg10, Apln, Chek1, Ppp4r3b, Ptx3, Mdp1, Mtbp, Cd44, Mtmr9,
C1ORF116, Dok2, Fem1a, Cdc25b, Ccn3, Pctp, Cbln4, Dsc2, Fcer2a, Gmip, Gjb2, Bnip1, Aacs, Yju2, Lim2, Tmem44, Abcb7, Lpcat3, Mkln1, St3gal1, Dbt, Plch1, Arl11, Myct1, Trpc5,
Zbtb33, Siglecg, Tceal5, Necab1, Arsb, Paics, Cbln3, Fetub, Dsg2, Tek, Cmbl, Cxcr4, Agbl4, Slc17a4, Exoc3l, Abca6, Fgr, Ets1, Fyb2, Bmp4, Macrod2, Rnase12, Pgm2, Spatc1, Mybpc3,
Mpdu1, Vezf1, Otol1, Alk, Grb7, Fn1, Usp10, Il2rb, Rxrb, Ptpdc1, Cep55, Sec16a, Rxfp2, Spink5, Mrpl55, Ess2, Zfp593, Ap1m2, Ppp1r3b, Eps8l3, Adck1, Thra, Prpf38a, Atp10a, Ntf3,
Arid4b, Lrtm1, Ergic1, Tmem177, C6ORF141, Pitx2, Timm17b, Ccn2, Ambn, Cenpt, Angpt1, Polq, Lima1, Bmal2, Plxdc2, Exosc6, Il16, Gpr161, Epha3, Gabra5, Cdc37, Gdf5, Rundc3b, Zc3h14, Ccdc146,
Tmem100, Ypel1, Cldn9, Ctsg, Gnpnat1, Polr2c, Cd300lf, Cpt1c, Adgrf2, Adgrg2, Mmp3, Podnl1, Slamf1, Ccnb3, Tmem245, Slmap, Tafa2, Glis1, Fbxl6, Kat14, Ccl4, Gnpda1, Fam149b, Csf3r, Mixl1,
Ptrh2, Srp14, Snx5, Qpct, Cnga2, Casp4, Dok5, Bnip3l, Lhx2, Tnfaip8l3, Dtymk, Slc30a7, A1cf, ZNF648, Ckap2, Lhfpl1, Loxl2, Xrcc6, Hc, Jag2, C16ORF92, Pcdhb5, Abca8b, Plcxd3, Nr4a2,
Tmc6

Down-regulated or lower (300):
Glb1l, Zfp30, Dhrs13, Gnb3, Plcd4, Pym1, Ankfn1, Vat1, C1ql4, Pknox1, Srp72, Klhl1, Tsr2, Gml, Ccr6, Prpsap2, Uqcrc2, Stoml2, Tpcn2, Alms1, Tafa4, Pfdn5, Arhgap36, Gng3, Rit2,
Sigirr, Spag7, Col11a2, Sec61a1, Nrip2, Nfatc1, Pgrmc2, Enpp4, Gtf2ird1, Isl1, Ccdc110, Dnai7, Itgb1, Ermp1, Sufu, Usp39, Vwf, Plp2, Lipa, Arhgef15, Septin4, Itga9, Tmf1, Sox10, Rpl24,
Postn, Dscam, Itgav, Zscan12, Fggy, Dync1h1, Nsfl1c, Gabrq, Mrpl19, Ldlr, Dnmt3b, Atp11c, Col11a1, Slc25a25, B4galnt2, Foxj1, Ctnnal1, C14ORF166, Atp1b3, Nenf, Plod1, Rnd2, Plcb4, Tpmt, Ubxn2a,
Chat, Gip, Bank1, Trmu, Zfp385a, Klk6, Paip2, Myh10, Klhl29, Rab31, Tubgcp3, Cpsf1, Pcgf6, Abhd4, Spesp1, Fhip2a, Dclre1b, Tmem59, Prcc, Lsamp, Zfp276, Wscd1, Ppp1r27, Slc25a34, Rcan2,
Kctd10, Fam151b, Recql5, Ppp4r1, Pm20d2, C16ORF52, Adcyap1, Padi2, Cacna1c, Tmem196, Prc1, Slc4a9, Mapk15, Uts2, Dynlt2b, Kpna7, Ddc, Usp6nl, C3ORF20, Bmx, Gabrg1, Immt, Rbm5, Clec14a, Slc35f2,
Musk, Mtmr2, Lrrc20, Tll2, Or2b11, C11ORF65, Ptbp2, Cox19, Phactr4, Ppm1n, FAM127A, Amy2b, Chrna3, Kcnk16, Tmbim1, Rhob, Nfatc2, Rab13, Slc29a2, Sat1, Tspan7, Skp1, Pcdh11x, Tssk4, Osbpl9,
Or6f1, C1ORF234, Ugt8a, Frs3, Zfhx3, Ric8b, Pink1, Ccl11, Lin7c, Plekhh2, Lmf1, Mesd, Ube2o, Mmel1, B3galt5, Bbc3, Ddx19b, Psmg2, Tbx2, Teddm1a, Slc8a3, Greb1, Oasl2, Drd2, Snrnp48,
Lrp2bp, Wdfy4, Trnt1, Mmp15, Phb1, Bcl2, Fkbp9, ZNF726, Pik3r4, Clcf1, Nova1, Zdhhc22, Scrt2, Glp1r, Slc5a9, Bicra, Tjp1, Klf7, Dlec1, Parn, Pde7a, Mst1, Srsf1, Cat, Plin3,
Klf1, Zswim5, Arrdc5, Nog, Tgds, Scg2, Mmp7, Erich1, Kat2b, Lpin1, Shox2, Lrrc3c, Epas1, Pkn2, Mrps15, Cdr2, Marchf8, Lingo4, Parp12, Ostc, Acyp2, Mobp, Vps4b, Zpbp, Dcp1b,
Hadha, Tjp3, Golgb1, Gmnn, Cpsf2, Zfhx4, Rrm2b, Dtd1, Asb1, Slc35f4, Cd82, Prdx5, Gem, Jak3, Tmx3, Tchp, Apeh, Mrps5, Nanos1, Or2ag1, Arhgef1, Znrf4, Ttyh2, Gpat3, Gnai3,
Nol7, Parvb, Nav1, Chpf, Cdc37l1, Slc30a10, Pgk1, Ppy, C16ORF58, Txndc8, Pld5, Samhd1, Scrn2, Rspo1, Mrpl1, Glyat, Ppp1r3f, Idh2, Hapln2, Slc1a7, Srpk3, C14ORF119, Plaat1, Bcl2l1, Slc17a6,
Tprg1l, Iscu, Rnf152, Rassf8, Sar1b, SIGLEC8, Bpnt2, Zfp462, Lrrtm2, Osbpl5, Naxd, Cd14, Pdhb, Tmod1, Slc35a3, Tmem67, C9ORF69, Pdyn, Itpkb, ZNF205, Clcn5, Efhc2, ZNF23, Drd5, Lonp2
